# True Hermaphroditism (disorder)

Organism: Homo sapiens
Source: Enrichr library DisGeNET
Set type: genes associated with a disease
Resource: https://www.disgenet.org

Genes (9):
WNT4, HCCS, WT1, NR5A1, RSPO1, SRY, SOX9, ZFY, MAP3K4
